Rho protein signal transduction
Xenopus tropicalis, Gene Ontology annotations

An intracellular signaling cassette in which a small monomeric GTPase of the Rho subfamily relays a signal.

Identifier: GO:0007266
Synonyms: Rho mediated signal transduction
Parent terms: is a small GTPase-mediated signal transduction
Aspect: biological process
Evidence codes: IBA biological aspect of ancestor; IEA electronic annotation

Genes annotated directly: acts upstream of or within, IEA (4):
arhgef12 arhgef11 phactr4 arhgdig

Genes annotated directly: acts upstream of or within, IEA | involved in, IBA (6):
arhgdib gna13 arhgdia rock1 rock2 ctnnal1

Genes annotated directly: involved in, IBA (18):
arhgap35 arhgap5 cdc42ep1 cdc42ep2 cdc42ep3 cdc42ep4 cdc42ep5 eps8 eps8l1 eps8l2 eps8l3 LOC733735 ngfr nradd racgap1 racgap1.2 rhoa XB5822256
